Organism: Homo sapiens
Source: TransmiR v3, ChIP-seq

Level 1: binding at a predicted promoter (14):
hsa-mir-302d, hsa-mir-302b, hsa-mir-10397, hsa-mir-3978, hsa-mir-7846, hsa-mir-4773-2, hsa-mir-367, hsa-mir-302a, hsa-mir-4268, hsa-mir-302c, hsa-mir-652, hsa-mir-4632, hsa-mir-7850, hsa-mir-12136

Level 2: binding at a promoter supported by high-throughput data (1):
hsa-mir-6846

Transcription factor: ZNF134 (zinc finger protein 134)
